Disease: Overgrowth
Species: Homo sapiens
Database: DisGeNET, all sources
UMLS: C1849265
Class: Finding

Score 0.3 or more (1):
SUZ12

Score 0.1 to 0.3 (102):
- AHCY (adenosylhomocysteinase)
- ATP1A2 (ATPase Na+/K+ transporting subunit alpha 2)
- ALDH7A1 (aldehyde dehydrogenase 7 family member A1)
- AVPR2 (arginine vasopressin receptor 2)
- BBS2 (Bardet-Biedl syndrome 2)
- BDNF (brain derived neurotrophic factor)
- BRCA2 (BRCA2 DNA repair associated)
- CCND2 (cyclin D2)
- CDKN1C (cyclin dependent kinase inhibitor 1C)
- CHD2 (chromodomain helicase DNA binding protein 2)
- CTNNB1 (catenin beta 1)
- DDX3X (DEAD-box helicase 3 X-linked)
- DNAH5 (dynein axonemal heavy chain 5)
- DNMT3A (DNA methyltransferase 3 alpha)
- ESR1 (estrogen receptor 1)
- EZH2 (enhancer of zeste 2 polycomb repressive complex 2 subunit)
- FBN1 (fibrillin 1)
- FGFR2 (fibroblast growth factor receptor 2)
- FLG (filaggrin)
- GABRA1 (gamma-aminobutyric acid type A receptor subunit alpha1)
- GCK (glucokinase)
- GPC3 (glypican 3)
- GNAQ (G protein subunit alpha q)
- GNAS (GNAS complex locus)
- H3-3A (H3.3 histone A)
- HEXA (hexosaminidase subunit alpha)
- HNRNPU (heterogeneous nuclear ribonucleoprotein U)
- HRAS (HRas proto-oncogene, GTPase)
- HSPG2 (heparan sulfate proteoglycan 2)
- IGF2 (insulin like growth factor 2)
- KCNH1 (potassium voltage-gated channel subfamily H member 1)
- KCNH2 (potassium voltage-gated channel subfamily H member 2)
- KCNQ1 (potassium voltage-gated channel subfamily Q member 1)
- KCNQ2 (potassium voltage-gated channel subfamily Q member 2)
- KRAS (KRas proto-oncogene, GTPase)
- MECP2 (methyl-CpG binding protein 2)
- MEFV (MEFV innate immunity regulator, pyrin)
- MAP3K1 (mitogen-activated protein kinase kinase kinase 1)
- KMT2A (lysine methyltransferase 2A)
- MYBPC3 (myosin binding protein C3)
- MYO7A (myosin VIIA)
- NF1 (neurofibromin 1)
- NFIX (nuclear factor I X)
- NHS (NHS actin remodeling regulator)
- NRAS (NRAS proto-oncogene, GTPase)
- PAFAH1B1 (platelet activating factor acetylhydrolase 1b regulatory subunit 1)
- PAH (phenylalanine hydroxylase)
- PDGFRB (platelet derived growth factor receptor beta)
- PIGA (phosphatidylinositol glycan anchor biosynthesis class A)
- PIK3CA (phosphatidylinositol-4,5-bisphosphate 3-kinase catalytic subunit alpha)
- PMS2 (PMS1 homolog 2, mismatch repair system component)
- PTCH1 (patched 1)
- PTEN (phosphatase and tensin homolog)
- SCN1A (sodium voltage-gated channel alpha subunit 1)
- SCN9A (sodium voltage-gated channel alpha subunit 9)
- SDHA (succinate dehydrogenase complex flavoprotein subunit A)
- SLC2A1 (solute carrier family 2 member 1)
- STXBP1 (syntaxin binding protein 1)
- TRIO (trio Rho guanine nucleotide exchange factor)
- UBE2A (ubiquitin conjugating enzyme E2 A)
- USH2A (usherin)
- BRPF1 (bromodomain and PHD finger containing 1)
- ALDH5A1 (aldehyde dehydrogenase 5 family member A1)
- KMT2D (lysine methyltransferase 2D)
- MKKS (MKKS centrosomal shuttling protein)
- KDM5C (lysine demethylase 5C)
- CUL4B (cullin 4B)
- EED (embryonic ectoderm development)
- PHOX2B (paired like homeobox 2B)
- FIBP (FGF1 intracellular binding protein)
- ABCC9 (ATP binding cassette subfamily C member 9)
- TUBB3 (tubulin beta 3 class III)
- FBLN5 (fibulin 5)
- DEAF1 (DEAF1 transcription factor)
- RAI1 (retinoic acid induced 1)
- KCNQ1OT1 (KCNQ1 opposite strand/antisense transcript 1)
- WDR45 (WD repeat domain 45)
- SHANK2 (SH3 and multiple ankyrin repeat domains 2)
- MED13L (mediator complex subunit 13L)
- DICER1 (dicer 1, ribonuclease III)
- ZBTB20 (zinc finger and BTB domain containing 20)
- SETD2 (SET domain containing 2, histone lysine methyltransferase)
- SOST (sclerostin)
- NLGN3 (neuroligin 3)
- TMCO1 (transmembrane and coiled-coil domains 1)
- FAM20A (FAM20A golgi associated secretory pathway pseudokinase)
- ASXL2 (ASXL transcriptional regulator 2)
- AGK (acylglycerol kinase)
- GATAD2B (GATA zinc finger domain containing 2B)
- ALS2 (alsin Rho guanine nucleotide exchange factor ALS2)
- CHD8 (chromodomain helicase DNA binding protein 8)
- NSD1 (nuclear receptor binding SET domain protein 1)
- BCL11B (BCL11 transcription factor B)
- BBS10 (Bardet-Biedl syndrome 10)
- RNF135 (ring finger protein 135)
- PKDCC (protein kinase domain containing, cytoplasmic)
- H19 (H19 imprinted maternally expressed transcript)
- CCDST (cervical cancer associated DHX9 suppressive transcript)
- NEXMIF (neurite extension and migration factor)
- BDNF-AS (BDNF antisense RNA)
- SCN1A-AS1 (SCN1A and SCN9A antisense RNA 1)
- H19-ICR
